Organism: Sus scrofa
Source: Gene Ontology annotations
Aspect: molecular function
Evidence codes: IEA electronic annotation

Genes annotated directly (1):
- USP18: enables, IEA

GO term: ISG15-specific peptidase activity
A thiol-dependent isopeptidase activity that cleaves ISG15 from a target protein to which it is conjugated.
Identifier: GO:0019785
Synonyms: ISG15-specific protease activity
Parent terms: is a cysteine-type peptidase activity; is a ubiquitin-like protein peptidase activity
